negative regulation of programmed necrotic cell death
Drosophila melanogaster, Gene Ontology annotations

Any process that decreases the frequency, rate or extent of programmed necrotic cell death.

Identifier: GO:0062099
Parent terms: is a negative regulation of programmed cell death; is a regulation of programmed necrotic cell death
Regulates: negatively regulates programmed necrotic cell death
Aspect: biological process
Evidence codes: IMP mutant phenotype

Genes annotated directly (1):
- fzy (fizzy): involved in, IMP PMID:24598157
